Organism: Rattus norvegicus
Source: Gene Ontology annotations
Aspect: biological process
Further genes annotated only to more specific terms: 635
Evidence codes: IBA biological aspect of ancestor; IDA direct assay; IEA electronic annotation; ISO sequence orthology; ISS sequence or structural similarity

Genes annotated directly (11):
- Ext1 (exostosin glycosyltransferase 1): acts upstream of or within positive effect, ISO
- Flrt3 (fibronectin leucine rich transmembrane protein 3): involved in, ISS; IEA; ISO
- Flt1 (Fms related receptor tyrosine kinase 1): involved in, ISS; ISO
- Hnf1b (HNF1 homeobox B): involved in, IDA PMID:12860991
- Htr2b (5-hydroxytryptamine receptor 2B): involved in, ISS; ISO
- Msx3 (msh homeobox 3): involved in, IBA
- Rock1 (Rho-associated coiled-coil containing protein kinase 1): involved in, IBA
- Rock2 (Rho-associated coiled-coil containing protein kinase 2): involved in, IBA
- Shh (sonic hedgehog signaling molecule): acts upstream of or within, ISO | involved in, IEA
- Tmed2 (transmembrane p24 trafficking protein 2): involved in, ISO
- Ybx1 (Y box binding protein 1): involved in, ISS

Genes annotated directly: acts upstream of or within, ISO (10):
- Bmp4 (bone morphogenetic protein 4)
- Bmpr1a (bone morphogenetic protein receptor type 1A)
- Cdon (cell adhesion associated, oncogene regulated)
- Dact1 (dishevelled-binding antagonist of beta-catenin 1)
- Gas1 (growth arrest-specific 1)
- Gata4 (GATA binding protein 4)
- Gli3 (GLI family zinc finger 3)
- Shox2 (SHOX homeobox 2)
- Zeb1 (zinc finger E-box binding homeobox 1)
- Zeb2 (zinc finger E-box binding homeobox 2)

Genes annotated directly: involved in, IEA (9):
Itga8 Rarb Megf8 Ihh Rarg Itga4 Rara Tslig2 Fbn2

GO term: embryonic morphogenesis
The process in which anatomical structures are generated and organized during the embryonic phase. The embryonic phase begins with zygote formation. The end of the embryonic phase is organism-specific. For example, it would be at birth for mammals, larval hatching for insects and seed dormancy in plants.
Identifier: GO:0048598
Synonyms: embryonic anatomical structure morphogenesis
Parent terms: is a anatomical structure morphogenesis; part of embryo development
Child terms with annotated genes: lens placode formation (2); inner cell mass cellular morphogenesis (3); trophectodermal cellular morphogenesis (3); auditory receptor cell morphogenesis (29); embryonic heart tube morphogenesis (65); pericardium morphogenesis (9); optic vesicle morphogenesis (2); gastrulation (176); embryonic body morphogenesis (10); neural plate elongation (5); morphogenesis of embryonic epithelium (180); neural fold bending (1); midbrain-hindbrain boundary morphogenesis (4); initiation of neural tube closure (1); otolith morphogenesis (6); floor plate morphogenesis (4); embryonic appendage morphogenesis (148); embryonic nail plate morphogenesis (4); inner ear morphogenesis (127); outer ear morphogenesis (9); middle ear morphogenesis (27); embryonic digit morphogenesis (74); embryonic organ morphogenesis (334); embryonic ectodermal digestive tract morphogenesis (1); embryonic foregut morphogenesis (11); embryonic hindgut morphogenesis (5); embryonic neurocranium morphogenesis (10); embryonic viscerocranium morphogenesis (10); semicircular canal morphogenesis (10); epiboly involved in gastrulation with mouth forming second (1); convergent extension involved in gastrulation (7); embryonic retina morphogenesis in camera-type eye (8); vestibular receptor cell morphogenesis (2); embryonic placenta morphogenesis (33); branching involved in labyrinthine layer morphogenesis (14); epithelial cell morphogenesis involved in placental branching (3); labyrinthine layer morphogenesis (27); mesodermal to mesenchymal transition involved in gastrulation (3); olfactory placode morphogenesis (4); cochlea morphogenesis (32); establishment of planar polarity involved in neural tube closure (2)
